leukoencephalopathy with vanishing white matter 5
Xenopus tropicalis, Alliance of Genome Resources disease annotations

A leukoencephalopathy with vanishing white matter that has material basis in homozygous or compound heterozygous mutation in the EIF2B5 gene on chromosome 3q27.

Identifier: DOID:0070367
Synonyms: CLE; Cree leukoencephalopathy; VWM5
Parent terms: is a leukoencephalopathy with vanishing white matter
Evidence codes: IEA electronic annotation

Associated genes (1):
- eif2b5 (eukaryotic translation initiation factor 2B subunit epsilon): implicated via orthology, IEA based on EIF2B5 (Hsa)
